citrulline metabolic process (GO:0000052)
Homo sapiens, miEAA, GO Annotations indirect mature

microRNAs (68):
hsa-miR-100-5p, hsa-miR-1228-3p, hsa-miR-1261, hsa-miR-1271-5p, hsa-miR-128-3p, hsa-miR-140-3p, hsa-miR-182-5p, hsa-miR-183-5p, hsa-miR-18a-3p, hsa-miR-18a-5p, hsa-miR-193a-3p, hsa-miR-193b-3p, hsa-miR-196a-3p, hsa-miR-21-5p, hsa-miR-210-3p, hsa-miR-216a-3p, hsa-miR-221-3p, hsa-miR-25-3p, hsa-miR-29b-2-5p, hsa-miR-30a-5p, hsa-miR-30b-5p, hsa-miR-30c-5p, hsa-miR-30d-5p, hsa-miR-30e-5p, hsa-miR-3128,
hsa-miR-324-5p, hsa-miR-329-3p, hsa-miR-331-5p, hsa-miR-34a-5p, hsa-miR-362-3p, hsa-miR-3680-5p, hsa-miR-3681-3p, hsa-miR-3681-5p, hsa-miR-374b-3p, hsa-miR-376a-2-5p, hsa-miR-376b-5p, hsa-miR-376c-5p, hsa-miR-377-3p, hsa-miR-3910, hsa-miR-3941, hsa-miR-411-5p, hsa-miR-4729, hsa-miR-4766-3p, hsa-miR-4775, hsa-miR-4797-5p, hsa-miR-509-3p, hsa-miR-548an, hsa-miR-548p, hsa-miR-5680, hsa-miR-5693,
hsa-miR-5696, hsa-miR-579-3p, hsa-miR-585-5p, hsa-miR-590-3p, hsa-miR-603, hsa-miR-606, hsa-miR-6508-5p, hsa-miR-6509-5p, hsa-miR-664b-3p, hsa-miR-6849-5p, hsa-miR-759, hsa-miR-8067, hsa-miR-8485, hsa-miR-891a-3p, hsa-miR-892b, hsa-miR-92a-3p, hsa-miR-936, hsa-miR-96-5p
